extracellular region
Pseudomonas aeruginosa PAO1, Gene Ontology annotations

The space external to the outermost structure of a cell. For cells without external protective or external encapsulating structures this refers to space outside of the plasma membrane. This term covers the host cell environment outside an intracellular parasite.

Identifier: GO:0005576
Synonyms: extracellular
Parent terms: is a cellular anatomical structure
Child terms with annotated genes: external encapsulating structure (135); periplasmic space (169); extracellular protein-containing complex (3)
Aspect: cellular component
Evidence codes: EXP inferred from experiment; IBA biological aspect of ancestor; IDA direct assay; IEA electronic annotation

Genes annotated directly (36):
- lipA (lactonizing lipase): located in, EXP PMID:1576157; IEA
- vgrG1a: located in, EXP PMID:21325275; IEA
- mvfR (transcriptional regulator MvfR): located in, EXP PMID:11724939; IEA
- exoS (exoenzyme S): located in, EXP PMID:26090668; IEA
- pstS (phosphate ABC transporter substrate-binding protein): located in, EXP PMID:18282104; IEA
- PA2854 (hypothetical protein): is active in, IBA
- lasA (protease LasA): located in, EXP PMID:11179971; EXP PMID:1597429; EXP PMID:2110137; EXP PMID:9642203; 1 more
- exoT (exoenzyme T): located in, EXP PMID:24387107; IEA
- PA0688 (alkaline phosphatase L): located in, EXP PMID:11985723; EXP PMID:8454193; IEA
- PA0262 (hypothetical protein): located in, EXP PMID:26037124; EXP PMID:31577948; IEA
- lasB (elastase LasB): located in, EXP PMID:1597429; EXP PMID:3141383; EXP PMID:9642203; IEA
- PA2774 (hypothetical protein): located in, EXP PMID:24589350; IEA
- PA3486 (hypothetical protein): located in, EXP PMID:31417515; IEA
- cbpD (chitin-binding protein CbpD): located in, EXP PMID:10671445; EXP PMID:9642203; IEA
- PA2702 (hypothetical protein): located in, EXP PMID:20114026; IEA
- PA0095 (hypothetical protein): located in, EXP PMID:21325275; IEA
- PA3484 (hypothetical protein): located in, EXP PMID:21776080; IEA
- PA1952 (hypothetical protein): located in, EXP PMID:23504942; IEA
- PA0732 (hypothetical protein): is active in, IBA
- PA0260 (hypothetical protein): located in, EXP PMID:31231326; IEA
- PA1954 (hypothetical protein): located in, EXP PMID:23504942; IEA
- PA2783 (hypothetical protein): located in, EXP PMID:24279383; EXP PMID:25488299; IEA
- PA1955 (hypothetical protein): located in, EXP PMID:23504942; IEA
- plpD (patatin-like protein): located in, IDA PMID:20192961
- PA2685 (hypothetical protein): located in, EXP PMID:21325275; IEA
- PA1951 (hypothetical protein): located in, EXP PMID:15687295; IEA
- PA2939 (aminopeptidase): located in, EXP PMID:11533066; IEA
- PA5090 (hypothetical protein): located in, EXP PMID:31417515; IEA
- PA0572 (hypothetical protein): located in, IDA PMID:22309196; IEA
- PA3054 (hypothetical protein): is active in, IBA
- PA1844 (hypothetical protein): located in, EXP PMID:21776080; IEA
- prpL: located in, EXP PMID:12419815; IEA
- PA1711 (hypothetical protein): located in, EXP PMID:15911752; IEA
- phoA (alkaline phosphatase): located in, EXP PMID:8454193; IEA
- pscF (type III export protein PscF): located in, EXP PMID:16115870; IEA
- PA1169 (arachidonate 15-lipoxygenase): located in, EXP PMID:31474948; IEA

Genes annotated directly: located in, IEA (21):
- aprA (alkaline metalloproteinase)
- chiC (chitinase)
- cupB5 (adhesive protein CupB5)
- eno (enolase)
- exoY (adenylate cyclase)
- flgK (flagellar hook-associated protein FlgK)
- flgL (flagellar hook-associated protein FlgL)
- fliC (B-type flagellin)
- fliD (B-type flagellar hook-associated protein)
- hcp1 (protein secretion apparatus assembly protein)
- hcpA (secreted protein Hcp)
- PA0543 (hypothetical protein)
- PA0690 (hypothetical protein)
- PA0845 (neutral ceramidase)
- PA2373 (hypothetical protein)
- PA3294 (hypothetical protein)
- PA4541 (hypothetical protein)
- PA4625 (hypothetical protein)
- PA5266 (hypothetical protein)
- pcrV (type III secretion protein PcrV)
- tesA (esterase TesA)

Further genes annotated to more specific terms (289):
alg44, algE, algF, algG, algJ, algK, algL, algX, amiA, amiB, ampC, ampD, ampDh2, ampDh3, ampG, ansB, aotJ, aprF, aprI, azu, bamD, bglX, blc, braC, cc4,
ccmG, ccpA, cupA2, cupA3, cupA5, cupB2, cupB3, cupB4, cupC2, cupC3, cysP, czcB, czcC, dsbA, dsbC, dsbG, eco, estA, exaA, exaB, exsB, fdnG, fecA, femA, fepB,
fiuA, flgH, flgI, flgJ, foxA, fptA, fpvA, fpvB, ggt, glpQ, hasR, hisJ, katB, kdsA, lecA, lolA, lppL, lptF, mliC, modA, mrcB, mucB, mucD, napA, napB,
nirC, nirM, nirN, nirS, nosD, nosZ, nqrE, omlA, opmD, opmQ, opr86, oprB, oprC, oprD, oprF, oprH, oprI, oprJ, oprL, oprM, oprN, oprO, oprP, ostA, PA0030,
PA0040, PA0045, PA0151, PA0165, PA0190, PA0192, PA0203, PA0222, PA0234, PA0261, PA0295, PA0305, PA0320, PA0323, PA0378, PA0434, PA0499, PA0541, PA0602, PA0604, PA0683, PA0685, PA0781, PA0788, PA0833,
PA0884, PA0938, PA0974, PA1005, PA1041, PA1053, PA1238, PA1260, PA1271, PA1288, PA1302, PA1322, PA1342, PA1365, PA1382, PA1410, PA1613, PA1624, PA1764, PA1765, PA1810, PA1811, PA1875, PA1893, PA1922,
PA1953, PA1956, PA2019, PA2057, PA2058, PA2070, PA2089, PA2204, PA2289, PA2335, PA2338, PA2377, PA2463, PA2482, PA2525, PA2543, PA2590, PA2592, PA2594, PA2596, PA2599, PA2633, PA2689, PA2711, PA2807,
PA2837, PA2865, PA2900, PA2911, PA3020, PA3205, PA3236, PA3250, PA3268, PA3350, PA3404, PA3445, PA3449, PA3521, PA3623, PA3750, PA3764, PA3768, PA3800, PA3865, PA3889, PA3894, PA3902, PA3938, PA3988,
PA4000, PA4144, PA4156, PA4195, PA4218, PA4423, PA4459, PA4460, PA4496, PA4497, PA4500, PA4502, PA4514, PA4589, PA4592, PA4616, PA4624, PA4651, PA4652, PA4668, PA4675, PA4692, PA4739, PA4837, PA4897,
PA4913, PA4924, PA4974, PA4985, PA5052, PA5076, PA5078, PA5082, PA5134, PA5153, PA5158, PA5167, PA5184, PA5317, PA5378, PA5388, PA5481, PA5498, pagL, pasP, pbpG, pchP, pcoA, pcoB, pfeA,
pheC, phuR, pilF, pilQ, pirA, plcR, ponA, potD, ppiA, pqqF, prc, pscC, pscJ, pslD, pvcD, pvdN, pvdQ, pvdR, quiP, rbsB, sbp, sdsA1, spuD, spuE, surA,
tolB, tonB, tonB2, tonB3, tpbA, treA, vreA, wzx, wzy, xcpQ, xcpY, xqhA, yfiB, yfiR
